# EPHA6

Organism: Homo sapiens
Source: Harmonizome dataset Pathway Commons Protein-Protein Interactions
Set type: interacting protein
Association: protein-protein associations from low-throughput or high-throughput protein-protein interaction data
Measurement: association by data aggregation

EPH receptor A6.  (NCBI Entrez Gene Database, 285220)

Genes (15):
- RHOA (ras homolog family member A)
- FYN (FYN proto-oncogene, Src family tyrosine kinase)
- EFNA1 (ephrin A1)
- EFNA4 (ephrin A4)
- VAV2 (vav guanine nucleotide exchange factor 2)
- RAC1 (Rac family small GTPase 1)
- EFNA2 (ephrin A2)
- UBC (ubiquitin C)
- RHOB (ras homolog family member B)
- EFNA5 (ephrin A5)
- NGEF (neuronal guanine nucleotide exchange factor)
- RHOC (ras homolog family member C)
- CDK5 (cyclin dependent kinase 5)
- EFNA3 (ephrin A3)
- VAV3 (vav guanine nucleotide exchange factor 3)

Link: http://www.ncbi.nlm.nih.gov/gene/285220
